Compounds and their targets, Probes & Drugs
Organism: Homo sapiens

[3H]SB-733993: SLC6A9 (binding agent; biochemical pActivity 8.7)
[3H](R)-NPTS: SLC6A9 (binding agent; biochemical pActivity 9.0)
SARCOSINE: SLC6A9 (biochemical pActivity 4.04); AMPC (biochemical pActivity 4.0)
Co: SLC6A9 (biochemical pActivity 7.54)
ALX 1393: SLC6A9 (cellular pActivity 5.4); GALR2 (cellular pActivity 7.68); SLC6A5 (inhibitor; biochemical pActivity 7.0; cellular pActivity 7.29)
ORG-26041: SLC6A9 (cellular pActivity 6.5)
SSR-504734: SLC6A9 (cellular pActivity 6.8)
CHEMBL526648: SLC6A9 (cellular pActivity 7.16)
Org 25543: SLC6A9 (cellular pActivity 7.66); SLC6A5 (inhibitor; biochemical pActivity 7.8; cellular pActivity 8.11)
NPTS: SLC6A9 (cellular pActivity 8.8)
NFPS: SLC6A9 (cellular pActivity 9.05)
ASP 2535: SLC6A9 (inhibitor; biochemical pActivity 7.04)
ORG-25935: SLC6A9 (inhibitor; biochemical pActivity 7.0; drug target)
LY2365109: SLC6A9 (inhibitor; biochemical pActivity 7.8; cellular pActivity 7.8)
PF-3463275: SLC6A9 (inhibitor; biochemical pActivity 7.94)
PF-03463275: SLC6A9 (inhibitor; biochemical pActivity 7.94; drug target); KCNH2 (cellular pActivity 5.07)
Org 24598: SLC6A9 (inhibitor; biochemical pActivity 8.2; cellular pActivity 6.9)
Iclepertin: SLC6A9 (inhibitor; biochemical pActivity 8.3; cellular pActivity 8.3)
SSR-103800: SLC6A9 (inhibitor; biochemical pActivity 8.7)
N-methyl-SSR504734: SLC6A9 (inhibitor; cellular pActivity 8.52)
S-Benzylcysteine: SLC7A10 (biochemical pActivity 4.07); MGMT (inhibitor); SLC1A5 (inhibitor)
PD195970: SLC7A10 (biochemical pActivity 4.21)
S-Phenylcysteine: SLC7A10 (biochemical pActivity 4.53)
L-serine O-sulfate: SLC7A11 (biochemical pActivity 4.58); SLC1A3 (cellular pActivity 4.0); SLC1A1 (cellular pActivity 4.0)
SUSALIMOD: SLC7A11 (cellular pActivity 4.16)
Piperazine Erastin: SLC7A11 (cellular pActivity 6.1)
HG106: SLC7A11 (inhibitor)
Imidazole ketone erastin: SLC7A11 (inhibitor; biochemical pActivity 7.52; cellular pActivity 7.52)
(+/-)-2-Aminoindane-2-carboxylic acid: SLC7A5 (biochemical pActivity 4.9)
PD177784: SLC7A5 (biochemical pActivity 5.11)
PD197063: SLC7A5 (cellular pActivity 4.0)
LEUCINE: SLC7A5 (cellular pActivity 4.06)
PD196994: SLC7A5 (cellular pActivity 4.16)
VALINE: SLC7A5 (cellular pActivity 4.17)
KMH-233: SLC7A5 (cellular pActivity 4.74)
Nanvuranlat: SLC7A5 (inhibitor; cellular pActivity 6.66)
neurounina-1: SLC8A2 (activator; biochemical pActivity 8.77)
SAR296968: SLC8A2 (inhibitor; biochemical pActivity 7.64); SLC8A3 (inhibitor; biochemical pActivity 6.89); SLC8A1 (inhibitor; biochemical pActivity 7.13; cellular pActivity 6.85)
YM-244769: SLC8A3 (inhibitor; biochemical pActivity 7.74)
CL-99264: SLC9A1 (biochemical pActivity 4.14); GRM2 (cellular pActivity 5.52)
